Panel: Congenital hypothyroidism
Organism: Homo sapiens
Source: PanelApp Australia gene panels (green: diagnostic grade; amber: borderline; red: low evidence)
This panel contains genes associated with congenital hypothyroidism. It has been compared against the Genomics England PanelApp 'congenital hypothyroidism' panel V3.1, with all discrepancies reviewed and resolved (November 2025).
Parent terms: is a Endocrine disorders

Genes on the panel (69):
- AKT3 (AKT serine/threonine kinase 3): red, (monoallelic; overgrowth syndrome and/or cerebral malformations due to abnormalities in MTOR pathway genes, MONDO:0100283) PMID:38459620 PMID:35665751
- CDC42 (cell division cycle 42): amber, (monoallelic; Congenital hypothyroidism, MONDO:0018612) PMID:30872706 PMID:29335451
- CDCA8 (cell division cycle associated 8): green, (both monoallelic and biallelic; Congenital hypothyroidism, MONDO:0018612, CDCA8-related) PMID:28025328 PMID:29546359
- CNTN6 (contactin 6): amber, (biallelic; congenital hypothyroidism MONDO:0018612) PMID:38183624
- CTBP2 (C-terminal binding protein 2): red, (biallelic; Congenital hypothyroidism MONDO:0018612, CTBP2-related) PMID:42192612
- DNAJC3 (DnaJ heat shock protein family (Hsp40) member C3): green, (biallelic; juvenile-onset diabetes mellitus-central and peripheral neurodegeneration syndrome, MONDO:0014523) PMID:34654017 PMID:34630333
- DTX2 (deltex E3 ubiquitin ligase 2): red, (biallelic; Congenital hypothyroidism, MONDO:0018612, DTX2-related) PMID:42192612
- DUOX1 (dual oxidase 1): red, (both monoallelic and biallelic; congenital hypothyroidism, No OMIM #) PMID:29650690 PMID:28633507
- DUOX2 (dual oxidase 2): green, (biallelic; Thyroid dyshormonogenesis 6, 607200) PMID:24423310 PMID:16134168
- DUOXA1 (dual oxidase maturation factor 1): amber, (both monoallelic and biallelic; congenital hypothyroidism, No OMIM #)
- DUOXA2 (dual oxidase maturation factor 2): green, (both monoallelic and biallelic; Thyroid dyshormonogenesis 5, 274900) PMID:27349010 PMID:21367925
- FOXA2 (forkhead box A2): green, (monoallelic; Hypopituitarism, MONDO:0005152; Hyperinsulinism, MONDO:0002177)
- FOXE1 (forkhead box E1): green, (biallelic; Bamforth Lazarus syndrome, MIM#241850 (hypothyroidism); Hypothyroidism, Thyroidal Or Athyroidal, With Spiky Hair And Cleft Palate, 241850) PMID:20484477 PMID:9697705
- FOXP3 (forkhead box P3): amber, (x-linked; Immunodysregulation, polyendocrinopathy, and enteropathy, X-linked, 304790) PMID:11295725 PMID:11137993
- GATA6 (GATA binding protein 6): green, (monoallelic; Pancreatic agenesis and congenital heart defects, OMIM# 600001)
- GBP1 (guanylate binding protein 1): amber, (unknown; Congenital hypothyroidism, MONDO:0018612) PMID:34194003
- GLIS3 (GLIS family zinc finger 3): green, (biallelic; Diabetes mellitus, neonatal, with congenital hypothyroidism, MIM# 610199) PMID:26259131 PMID:16715098
- GNAS (GNAS complex locus): green, (monoallelic; Pseudohypoparathyroidism Ia, MIM#103580 (Hypothyroidism)) PMID:27922245 PMID:17299070
- H1-4 (H1.4 linker histone, cluster member): red, (monoallelic; Rahman syndrome, MIM# 617537) PMID:40444808 PMID:34290007
- HESX1 (HESX homeobox 1): green, (both monoallelic and biallelic (but biallelic mutations cause a more severe disease form); Pituitary hormone deficiency, combined, 5, MIM# 182230) PMID:9620767
- IGSF1 (immunoglobulin superfamily member 1): green, (x-linked; Hypothyroidism, central, and testicular enlargement, MIM# 300888) PMID:27310681 PMID:30086211
- IRS4 (insulin receptor substrate 4): green, (x-linked; Hypothyroidism, congenital, nongoitrous, 9, MIM# 301035) PMID:30061370 PMID:10644546
- IYD (iodotyrosine deiodinase): green, (biallelic; Thyroid dyshormonogenesis 4, MIM# 274800) PMID:18765512
- JAG1 (jagged canonical Notch ligand 1): green, (monoallelic; Alagille syndrome, MIM#118450) PMID:26760175 PMID:28653287
- KCNQ1 (potassium voltage-gated channel subfamily Q member 1): green, (monoallelic; Hypopituitarism, MONDO:0005152)
- KMT2D (lysine methyltransferase 2D): green, (monoallelic; Branchial arch abnormalities, choanal atresia, athelia, hearing loss, and hypothyroidism syndrome (BCAHH), MIM#620186) PMID:31949313 PMID:32083401
- LHX3 (LIM homeobox 3): green, (biallelic; Pituitary hormone deficiency, combined, 3, 	221750; sensorineural deafness) PMID:18407919 PMID:10835633
- LHX4 (LIM homeobox 4): green, (monoallelic; anterior pituitary hypoplasia; GH, TSH, ACTH, variable gonadotrophin deficiencies) PMID:25955177
- MAMLD1 (mastermind like domain containing 1): red, (x-linked; Congenital hypothyroidism MONDO:0018612) PMID:36898841
- NEURL1 (neuralized E3 ubiquitin protein ligase 1): red, (biallelic; Congenital hypothyroidism, MONDO:0018612, NEURL1-related) PMID:42192612
- NKX2-1 (NK2 homeobox 1): green, (monoallelic; Choreoathetosis And Congenital Hypothyroidism With Or Without Pulmonary Dysfunction, 610978) PMID:11854319 PMID:24714694
- NKX2-5 (NK2 homeobox 5): green, (monoallelic; Hypothyroidism, congenital nongoitrous, 5, 225250; thyrioid ectopy, thyroid agenesis, congenital heart disease) PMID:16418214
- NNT (nicotinamide nucleotide transhydrogenase): red, (monoallelic; Congenital hypothyroidism, MONDO:0018612) PMID:34545694
- NSD1 (nuclear receptor binding SET domain protein 1): amber, (monoallelic; Sotos syndrome, MONDO:0019349) PMID:41024235 PMID:34350334
- NTN1 (netrin 1): amber, (monoallelic; Thyroid ectopia with hypothyroidism) PMID:35774517 PMID:25353184
- NUDCD2 (NudC domain containing 2): amber, (biallelic; Multiple congenital anomalies (MONDO:0019042), NUDCD2-related) PMID:37272762
- OTUD6B (OTU deubiquitinase 6B): red, (biallelic; Intellectual developmental disorder with dysmorphic facies, seizures, and distal limb anomalies, OMIM #617452) PMID:28343629 PMID:32924626
- OTX2 (orthodenticle homeobox 2): green, (monoallelic; Pituitary hormone deficiency, combined, 6, MIM# 613986) PMID:18628516 PMID:26416826
- PAX8 (paired box 8): green, (monoallelic; Hypothyroidism, Congenital, Nongoitrous, 2, 218700; thyroid dysgenesis)
- POMC (proopiomelanocortin): green, (biallelic; Obesity, adrenal insufficiency, and red hair due to POMC deficiency MIM#609734) PMID:33666293 PMID:40513101
- POU1F1 (POU class 1 homeobox 1): green, (both monoallelic and biallelic; congenital hypothyroidism; Pituitary hormone deficiency, combined, 1, 613038 (Hypopthyroidism)) PMID:16060904 PMID:11297581
- PRKAR1A (protein kinase cAMP-dependent type I regulatory subunit alpha): green, (monoallelic; Acrodysostosis, mild hormone resistance (TSH, PTH, GPCR-cAMP signalling hormones; Acrodysostosis 1, with or without hormone resistance, 101800) PMID:22464250 PMID:21651393
- PROP1 (PROP paired-like homeobox 1): green, (biallelic; Hypoplastic or normal anterior pituitary although there have been reports of an enlarged anterior pituitary at initial scanning in childhood with spontaneous in) PMID:15126542 PMID:16984240
- RNPC3 (RNA binding region (RNP1, RRM) containing 3): green, (biallelic; Growth hormone deficiency; Intellectual disability) PMID:29866761 PMID:32462814
- SECISBP2 (SECIS binding protein 2): green, (biallelic; Thyroid hormone metabolism, abnormal, MIM# 609698) PMID:20501692 PMID:16228000
- SGPL1 (sphingosine-1-phosphate lyase 1): green, (biallelic; RENI syndrome (MIM#617575)) PMID:33074640 PMID:35904228
- SLC16A2 (solute carrier family 16 member 2): green, (x-linked; Allan-Herndon-Dudley syndrome, MIM#	300523) PMID:24847459
- SLC26A4 (solute carrier family 26 member 4): green, (biallelic; enlarged vestibular aqueduct; Sensorineural deafness) PMID:11932316 PMID:9398842
- SLC26A7 (solute carrier family 26 member 7): green, (biallelic; Congenital hypothyroidism, MONDO:0018612, SLC26A7-related) PMID:30333321 PMID:29546359
- SLC5A5 (solute carrier family 5 member 5): green, (biallelic; Apparent athyreosis on nuclear medicine scan; childhood onset hypothyroidism) PMID:9171822 PMID:16418213
- SOX3 (SRY-box transcription factor 3): green, (x-linked; Panhypopituitarism, X-linked, MONDO:0010712; Panhypopituitarism, X-linked, OMIM:312000) PMID:15800844 PMID:12428212
- SPEN (spen family transcriptional repressor): amber, (biallelic; Congenital hypothyroidism, MONDO:0018612, SPEN-related) PMID:42192612
- TANGO2 (transport and golgi organization 2 homolog): amber, (biallelic; Metabolic encephalomyopathic crises, recurrent, with rhabdomyolysis, cardiac arrhythmias, and neurodegeneration, MIM# 616878) PMID:26805782 PMID:30245509
- TBCE (tubulin folding cofactor E): green, (biallelic; hypoparathyroidism-retardation-dysmorphism syndrome, MONDO:0009426) PMID:39086450 PMID:33150438
- TBL1X (transducin beta like 1 X-linked): green, (x-linked; isolated mild-moderate central hypothyroidism; Hypothyroidism, congenital, nongoitrous, 8, 301033) PMID:27603907 PMID:30591955
- TG (thyroglobulin): green, (biallelic; Congenital hypothyroidism; Thyroid dyshormonogenesis 3,  274700) PMID:23164529
- THRA (thyroid hormone receptor alpha): green, (monoallelic; Congenital hypothyroidism or thyroid agenesis; delayed dentition) PMID:27144938 PMID:22168587
- THRB (thyroid hormone receptor beta): green, (both monoallelic and biallelic; HYPERTHYROIDISM, FAMILIAL, DUE TO INAPPROPRIATE THYROTROPIN SECRETION; THYROID HORMONE RESISTANCE, GENERALIZED, AUTOSOMAL RECESSIVE) PMID:24847459
- TPO (thyroid peroxidase): green, (biallelic; Congenital hypothyroidism; Iodide organification defect) PMID:12938097 PMID:27166716
- TRHR (thyrotropin releasing hormone receptor): green, (biallelic; Hypothyroidism, congenital, nongoitrous, 7, MIM# 618573)
- TRPC4AP (transient receptor potential cation channel subfamily C member 4 associated protein): amber, (monoallelic; Thyroid hypoplasia, MONDO:0019861, TRPC4AP-related) PMID:32428920 PMID:26786105
- TSHB (thyroid stimulating hormone subunit beta): green, (biallelic; Congenital hypothyroidism; Hypothryoidism, congenital, nongoitrous 4, 275100) PMID:2792087 PMID:27362444
- TSHR (thyroid stimulating hormone receptor): green, (both monoallelic and biallelic (but biallelic mutations cause a more severe disease form); Hypothyroidism, congenital, nongoitrous, 1 275200; thyroid dysgenesis) PMID:22876533
- TTF1 (transcription termination factor 1): amber, (monoallelic; congenital hypothyroidism, thyroid dysgenesis, No OMIM #)
- TTF2 (transcription termination factor 2): red, (monoallelic; congenital hypothyroidism, thyroid dysgenesis, No OMIM #)
- TUBB1 (tubulin beta 1 class VI): amber, (monoallelic; Macrothrombocytopenia, autosomal dominant, TUBB1-related, OMIM # 613112; Primary congenital hypothyroidism, thyroid dysgenesis, macroplatelets) PMID:30446499 PMID:31642429
- UBR7 (ubiquitin protein ligase E3 component n-recognin 7): green, (biallelic; Li-Campeau syndrome, MIM# 619189; Intellectual disability) PMID:33340455
- YARS1 (tyrosyl-tRNA synthetase 1): green, (biallelic; Infantile-onset multisystem neurologic, endocrine, and pancreatic disease 2, MIM# 619418) PMID:30304524 PMID:29232904
- ZBTB26 (zinc finger and BTB domain containing 26): green, (monoallelic; Congenital hypothyroidism MONDO:0018612) PMID:34946811
